Organism: Gallus gallus
Source: Gene Ontology annotations
Aspect: biological process
Evidence codes: IEA electronic annotation

Genes annotated directly (2):
- HCK (HCK proto-oncogene, Src family tyrosine kinase): involved in, IEA
- KIF9 (kinesin family member 9): involved in, IEA

GO term: regulation of podosome assembly
Any process that modulates the frequency, rate or extent of podosome assembly.
Identifier: GO:0071801
Parent terms: is a regulation of protein-containing complex assembly; is a regulation of plasma membrane bounded cell projection assembly
Regulates: regulates podosome assembly
